Relations of Homo sapiens ZNF32 in MSigDB transcription factor motif sets, through Pathway Commons

ZNF32 has its expression controlled by AR; GCM1; HNF4A; LEF1; MAZ; TFDP1.